basement membrane
Homo sapiens, Harmonizome dataset COMPARTMENTS Text-mining Protein Localization Evidence Scores

A thin layer of dense material found in various animal tissues interposed between the cells and the adjacent connective tissue. It consists of the basal lamina plus an associated layer of reticulin fibers. (Gene Ontology, GO_0005604)

Set type: cellular component
Association: protein-cellular component associations from automated text-mining of biomedical literature
Measurement: association by text-mining

Genes (664):
FN1, NID1, LAMB2, MMP2, MMP9, COL7A1, CD44, COL4A3, CD79A, COL17A1, TNC, COL4A5, SDC2, ALB, TIMP1, DAG1, HPSE, COL4A4, RARA, TIMP2, LAMB3, LAMC2, TGFB1, COL4A1, LAMA2,
ITGA6, FGF2, MMP1, SEBOX, LAMA5, NID2, MMP7, PLAU, MMP3, PLG, NPHS1, COL18A1, LAMC1, F8, MMP14, FBLN1, LAMA4, CDH1, FTH1, ACHE, FTL, VEGFA, FRAS1, FBLN2, FREM1,
COL4A6, COL4A2, NPHS2, ITGA3, ITGB4, INS, TINAG, HSPG2, ITGB1, AKR1B1, FREM2, CD34, LAMA1, ACE, LAMA3, FGF1, RPSA, BCAM, HBA2, ICAM1, VWF, PCNA, HBA1, COLQ, MPO,
PLAT, TIMP3, DCN, VCAN, PHYH, LGALS3, EDA, CD68, DMD, FKTN, CSN2, IL1B, IVL, PRTN3, CFHR5, BGN, ALPP, CD4, C3, CCN2, ALPG, ALPL, THBS1, TNF, MMP12,
FREM3, KRT14, FBN1, MET, LAMB1, ITGA5, B3GAT1, SPARC, FLG, CCL2, ECM1, FGF7, LMX1B, POMGNT1, TGFB2, MMP13, CD151, ITGA7, TJP1, MUSK, VCAM1, CFP, LYZ, COL14A1, MMP10,
ITGA2, KRT3, ILK, LRP2, CTSB, ELANE, ITGA4, MATN2, SDC1, TF, WT1, CTSS, SERPINE1, VCL, POMT1, GFAP, MMP19, HGF, MMP26, CD2AP, ITGA1, CTSL, MMP8, MMP11, ANGPT1,
THY1, EGFR, AKT1, PAX7, UTRN, AFP, IGF1, ERBB2, NOTCH3, CDH2, SPP1, TG, NCAM1, ENO2, TP53, REN, NTN4, VSX1, SMOC1, SMAD2, OCLN, GJA1, ANGPT2, ACP3, KRT5,
SELE, KDR, CSN1S1, ESAM, DSG3, CTSG, KRT10, COL6A2, CTSD, B2M, BSG, NOTCH4, RAPSN, VEGFC, KRT12, CMA1, CXCL12, IL1A, ADGRG1, FLT1, DSG1, ESR1, PXN, AMTN, JUN,
TGFBI, VWA2, GLB1, DST, BCHE, SYNPO, MMP25, CLDN5, CFH, DDR1, NGF, TRIAP1, APCS, NOS3, CALCA, PRELP, PTPRO, CST3, COL1A2, COL15A1, COL6A3, ITGAV, TP63, KRT7, NPHP1,
ACTB, CDH5, LYVE1, CXCL8, COL8A2, CAT, RAC3, KRT19, RAC1, LAMC3, AQP4, ACTG1, CSF2, FGFR1, HSD3B1, HRAS, FMOD, DSP, TGFB3, LALBA, BMP1, CD99L2, IL6, TIMP4, TAC1,
FBXL20, ITGAL, TINAGL1, TYMP, SDC4, AMELX, RNASE3, PDGFB, KRT15, AMELY, SRC, MPV17, XYLT2, LGALS1, ODAM, SERPINH1, CLDN7, FANCB, THEMIS2, ASB2, PAGE1, AGRN, MATN4, S100A4, RICTOR,
HPN, CLDN1, FKRP, PGR, SOD2, NPNT, MCAM, NPHP3, PRIMA1, SELP, ELN, MGAT4C, ADAMTS1, PTGS2, BMP4, LUM, DOK7, MYOD1, LTF, MUC5B, BMP7, KNG1, COL8A1, HBEGF, MMP16,
PDPN, MAG, COL13A1, APOE, ITGB3, SERPINC1, F3, TGFBR2, SLC2A1, B4GALT6, ITGB2, ACTN4, SCGB1A1, NOTCH1, ITGB8, MGAT5, IL2, LOX, FBLN5, CLDN11, ZBTB16, KRT8, CASP3, COL6A1, MIB1,
MED10, DNAH8, MYOG, ITGAM, AMBP, NGFR, HLA-DRB1, HAVCR1, ABCG2, PRX, SGCA, KLK3, MKI67, MB, SERPINF2, FCGR2B, RECK, MMP15, TSPO, ACAN, PBK, CCL3, FOS, LSAMP, ST14,
WARS1, UMOD, SAXO4, EDN1, FBN2, RFXANK, L3HYPDH, KRT20, DNTT, SHH, CXCL5, VIP, EFEMP1, C5AR1, CDC42, NCAN, MBP, GFRA1, NPS, MYF5, IL10, PRL, SRRM1, TIE1, GPI,
AZU1, F2R, CD9, CHGA, NES, XYLT1, POMT2, COL22A1, AGT, PROX1, CYP19A1, PGF, KRT18, TBX1, KRT17, SERPINB1, GDNF, USH2A, IGBP1, PTPRU, IL32, CHRNE, TGM2, ITGB6, DLL4,
SFN, SPINT1, SYP, AFF2, HLA-C, SMAD7, ZNF627, TREX1, MUC1, GFPT1, KRT13, PF4, ETS1, TTR, ITGB7, PINX1, CRP, KRT16, CCL5, P3H1, LPP, PTN, PNMA2, SERPINB8, HOXD3,
MED28, SRRM2, SMC3, TMSB4X, MAPK3, SERPINB2, H2BC15, JAG1, CCN3, MLANA, PMP22, RBM3, LORICRIN, FCGR3B, DPP4, HIF1A, PRB3, GJB6, SOX17, TSPAN18, THAP2, LEP, GPX4, HPX, PPY,
GSTA3, FOXN2, OPTC, GSTA2, GSTA4, IL2RA, GSTA1, UPP2, GPX5, DAZL, GAPDH, CCND1, SDC3, AMH, SERPINA1, SULF2, SMAD3, KCNJ10, IL1RN, ATR, PTGER4, KLKB1, CCR2, IL4, MCM8,
GPX1, SELL, F12, KRT1, CCL19, BCAN, EGFL7, SST, HCCAT5, PLXDC1, DNM2, BMP3, MMP28, GNRH1, RPE65, UBIAD1, DDR2, CERT1, COL19A1, BGLAP, NDST1, FGFR2, MDK, UBL7, FURIN,
IL5, AQP5, AGER, MEGF9, GP2, FSCN1, DPT, LGALS7, ADAM33, DES, PLEC, MST1, GPC1, FERMT1, PAX3, PRSS22, PGC, SALL2, ENG, MME, THBS2, NPPA, NPY, ANG, CR1,
FUT4, EIF3A, COL5A1, SAG, IFNA1, PPL, SEMA4G, IGF2, LDLR, GAST, CDKN2A, KITLG, LCE5A, ADRA1D, FAP, THBS4, ITGAX, SULF1, NT5E, DSPP, MARCHF7, FBL, IL3, CCM2, QRICH1,
NTN1, GABRR2, PSMA7, CTBS, PTEN, MAGI1, PTPRZ1, FST, CCL21, GCG, COL6A6, TOR4A, FAM171A1, FOXC2, RLIG1, GUSB, RHEX, SLC3A2, SIX2, OCIAD1, VIPR2, SLC35F2, HMCN1, SHBG, PTCH1,
CCL13, MMP17, ANPEP, NPAT, CXCL1, NRP1, TAP1, MAPK8, CAV1, SPON1, TH, CTSF, PDGFRB, PLAUR, SERPINA4, LAD1, POU6F2, GATA6, SMARCA2, FGF10, MPZ, CDSN, IL17A, LOXL1, SMOC2,
LCAT, GPC6, CFC1, KRT4, TGFBR1, AREG, CHAT, ST8SIA2, SGCB, AVP, BEND5, PCLAF, GALC, DAB2, FBN3, GGT1, CD47, MAPK14, ALX1, MIF, HLA-B, DHH, CDIPT, GGT2P, AMBN,
STAP2, MYH11, ENAM, LCA10, TGM4, PAX2, EFEMP2, CABIN1, CNTN4, CD1B, MATN1, GOT2, GPR17, LAMB4, ENPP2, MSX2, PTPN11, ANGPTL4, CLDN3, TYR, LCN2, KLF4, IGFBP3, PTPRD, TFRC,
CDKN1B, AR, KIT, PROM1, PTPRC, RELN, BMP2, DSC2, CA9, IFNB1, TNXA, TNXB, IGF1R, F2
